GO term: response to 3,3',5-triiodo-L-thyronine
Species: Mus musculus
Database: Gene Ontology annotations
Description: Any process that results in a change in state or activity of a cell or an organism (in terms of movement, secretion, enzyme production, gene expression, etc.) as a result of a 3,3',5-triiodo-L-thyronine stimulus.
Identifier: GO:1905242
Synonyms: response to Liothyronin; response to Liothyronine; response to Liothyroninum
Parent terms: is a response to amino acid; is a response to nitrogen compound; is a response to oxygen-containing compound
Child terms with annotated genes: cellular response to 3,3',5-triiodo-L-thyronine (1)
Aspect: biological process
Evidence codes: IEA electronic annotation

Genes annotated directly (1):
- Tomm20 (translocase of outer mitochondrial membrane 20): involved in, IEA

Further genes annotated to more specific terms (1):
Six1
